# Charcot-Marie-Tooth disease type 1G

Organism: Mus musculus
Source: Alliance of Genome Resources disease annotations
Evidence codes: IEA electronic annotation

A Charcot-Marie-Tooth disease type 1 characterized by distal muscle weakness and atrophy with onset in the first or second decade of life that has material basis in heterozygous mutation in the PMP2 gene on chromosome 8q21.13.

Associated genes (1):
- Pmp2 (peripheral myelin protein 2): implicated via orthology, IEA based on PMP2 (Hsa)

Identifier: DOID:0111560
Synonyms: Charcot-Marie-Tooth disease, demyelinating, type 1G; Charcot-Marie-Tooth Disease Type IG; CMT1G; PMP2-related Charcot-Marie-Tooth disease type 1; PMP2-related Charcot-Marie-Tooth neuropathy type 1; PMP2-related CMT1
Parent terms: is a Charcot-Marie-Tooth disease type 1; is a autosomal dominant disease
